microRNA set: AGGAAGG
Species: Homo sapiens
Database: miEAA, miRBase Seed family mature

microRNAs (2):
hsa-miR-4476, hsa-miR-6876-5p
